Organism: Homo sapiens
Source: ChEA3, Enrichr query co-occurrence library
Content: the 300 genes that most often appear with the factor in gene lists submitted for enrichment analysis

Co-occurring genes (299):
EGR1, BHLHE40, HOOK2, ID3, VIM, RGS2, DDR2, JUN, ID1, ID2, FOS, MEIS2, TGFBI, IGFBP3, NR2F2, TXNIP, DDIT4, ACTA2, IGFBP5, NCOA3, CDKN1A, ITM2C, PHLDA1, COL1A1, BAMBI,
ADM, THBS1, NRP1, LRIG1, SERPINE2, PRSS23, CCND1, LGALS3, TIMP3, PXDN, CEBPD, KLF4, GDF15, RHOB, TNC, CD44, DLEC1, DUSP6, RHOU, MEIS1, CYP1B1, DPYSL2, ADAMTS1, IRX3, SGK1,
CCN2, HHAT, OSER1, COL3A1, STC2, DUSP12, SERPINB8, CXCR4, IGFBP7, HSPB1, KLF6, NR2F1, NDRG1, IER3, GADD45B, FOXC1, SPARC, ACKR3, EMP1, COLEC11, HTRA1, EFNB2, EPAS1, AHNAK, ENC1,
ERRFI1, HEY1, CITED2, ANXA1, JUNB, GNG11, CCN1, DUSP4, SMIM29, SLC38A1, ANTXR2, MT2A, SLC22A5, SEMA3C, PCDH7, BTG2, WNT5A, PDGFRA, ATF3, CEBPB, PMEPA1, VCAN, LGALS1, IGFBP6, COL5A2,
PTP4A3, PLPP3, FASN, COL5A1, MAFB, KCTD12, VEGFA, ZFP36L1, DHRS3, PCDHB16, PXMP2, IFITM3, IRS2, ARID4A, TNS1, ATP1B1, ARID5B, HOXB2, SOX4, SOCS3, EPHA4, CCL2, AKAP12, BCL6, CAMK2N1,
BTG1, APOE, AURKB, IGFBP4, MYC, GSN, CAV1, LGALS3BP, CTDSP2, GBP2, COL4A1, TGM2, JAG1, GADD45A, GJA1, FN1, CDKN1C, EFEMP1, ANGPTL4, FRMD6, CADM1, CSRP2, ZMIZ1, SNAI2, CA2,
CDH11, ZFP36, ZFHX3, CKB, PRICKLE1, MLF2, MEF2C, GAS1, ZFP36L2, RGCC, MN1, CEMIP2, PRKCSH, FBXO32, PRNP, SOX9, POLR2D, PRXL2A, SMAD7, TGFB2, GUCY1A1, FOSL2, ZNF703, IRS1, GATD3,
RIN2, TPM1, TSC22D3, PLK2, RGS4, MRTFA, FZD2, DPYSL3, S100A10, S100A6, CDK6, FLRT3, LEF1, CLU, CCND2, COL4A2, SULF2, INSIG1, TAGLN, TENT5A, CD82, HBEGF, LOX, GASK1B, ABCA1,
TIMP1, VSIG2, TP53INP1, HOXB5, MDK, BMP2, WLS, GAS6, FLRT2, PGF, NEDD9, G0S2, OLFML3, TINAGL1, TUBB2A, CELSR1, DKK1, SIPA1L2, DCN, LPAR1, CTSB, LRATD2, DNPEP, SLC40A1, CRISPLD2,
COL6A1, NFIA, SMAD6, HMGCS1, SOCS2, SERPINE1, COL1A2, KLF2, ARHGDIB, POLR1G, KLF9, IFIT2, FBN1, COL6A2, ANKRD1, GADD45G, CXXC5, TRIB1, TNS3, MYH10, TIMP2, RDH10, FZD4, BAG3, ADGRA2,
CCDC80, TNFRSF12A, SLC2A1, NIBAN1, IER5, CNRIP1, DUSP5, MAF, PFKFB3, S100A4, NELL2, THBD, CXCL10, IGF2, IGFBP2, RND3, TM4SF1, MELTF, TUBB6, PBX1, TENT5C, CNTN1, SELENOP, C3, TFPI,
HOOK1, HMOX1, MMP2, MFAP4, CSTB, LUM, NFKBIA, NPPC, MARCKSL1, LAMC1, FOSB, BMP4, EPHB3, FAM43A, DLL1, SERPING1, FJX1, PDGFC, OAF, FZD1, PLPPR3, FZR1, TSC22D1, NFKBIZ

Transcription factor: ZNF503 (zinc finger protein 503)
